Set: PMC5189935-pmed.1002201.s013.xlsx-HR HER2- Amplification-5P15 33 ERBB2
Species: Homo sapiens
Database: Enrichr library Rummagene kinases
Study: PMC5189935
Set type: gene sets mined from supplementary tables of open-access papers
Resource: https://rummagene.com/

Genes (32):
ZDHHC11B, NKD2, ICE1, SLC6A19, CFAP90, TPPP, SLC12A7, IRX1, CLPTM1L, ZDHHC11, TRIP13, FASTKD3, IRX4, ADCY2, TENT4A, LPCAT1, MTRR, SRD5A1, BRD9, SLC6A18, MRPL36, NDUFS6, IRX2, TERT, SEMA5A,
ADAMTS16, SLC6A3, UBE2QL1, NSUN2, MED10, TAS2R1, ATPSCKMT
